Organism: Xenopus tropicalis
Source: Alliance of Genome Resources disease annotations
Evidence codes: IEA electronic annotation

Associated genes (1):
- carmil2 (capping protein regulator and myosin 1 linker 2): implicated via orthology, IEA based on CARMIL2 (Hsa)

Disease: immunodeficiency 58
A combined T cell and B cell immunodeficiency characterized by defective T-cell function with decreased Treg cells and deficient CD3/CD28 costimulation responses in both CD4+ and CD8+ T cells, variable impairment in B-cell function, early-onset skin lesions, recurrent respiratory infections or allergies, and chronic persistent infections that has material basis in homozygous or compound heterozygous mutation in the CARMIL2 gene on chromosome 16q22.1.
Identifier: DOID:0111984
Synonyms: IMD58; severe combined immunodeficiency due to CARMIL2 deficiency
Parent terms: is a autosomal recessive disease; is a combined T cell and B cell immunodeficiency
